NONHSAG042580
Homo sapiens, miEAA, NPInter mature

microRNAs (3):
- hsa-miR-224-5p
- hsa-miR-326
- hsa-miR-330-3p
